# embryonic/larval hemolymph

Organism: Drosophila melanogaster
Source: FlyBase phenotype annotations (phenotypic class, or the anatomical structure affected)

Hemolymph of the embryonic/larval circulatory system.

Genes whose perturbation gives this phenotype (11):
- Tps1 (Trehalose-6-phosphate synthase 1): Tps1<k08903> (larval stage) PMID:27469628
- Tl (Toll): Tl<10b> PMID:9550723
- Pen (Pendulin): oho31<k14401b> PMID:7790350
- cact (cactus): cact<unspecified> PMID:9550723; cact<3> PMID:9550723; cact<5> PMID:9550723; 1 more
- tub (tube): tub<2> PMID:9550723
- egr (eiger): egr<1> (third instar larval stage) PMID:17356067; egr<3> (third instar larval stage) PMID:17356067
- mxc (multi sex combs): mxc<1> PMID:37281385
- C1GalTA (Core 1 Galactosyltransferase A): C1GalTA<EY13370> PMID:25779703
- ey (eyeless): ey<JD> (late third instar larval stage) PMID:18852455
- Treh (Trehalase): Treh<cs1> (larval stage) PMID:27469628; Treh<MI05512> (larval stage) PMID:27469628; Treh<s1> (larval stage) PMID:27469628
- Uch (Ubiquitin carboxy-terminal hydrolase): Uch<KO> (larval stage) PMID:38212312; Uch<C93S> (larval stage) PMID:38212312

Identifier: FBbt:00001683
Synonyms: embryonic/larval haemolymph; larval haemolymph; larval hemolymph
Parent terms: is a hemolymph; part of larval circulatory system
Child terms with annotated genes: larval circulating hemocyte (1)
